Organism: Homo sapiens
Source: miEAA, GO Annotations indirect mature

microRNAs (123):
hsa-miR-3689d, hsa-miR-1288-5p, hsa-miR-4692, hsa-miR-877-3p, hsa-miR-193b-3p, hsa-miR-6134, hsa-miR-4640-5p, hsa-miR-6895-5p, hsa-miR-5693, hsa-miR-1229-3p, hsa-miR-377-5p, hsa-miR-4269, hsa-miR-151a-5p, hsa-miR-1228-3p, hsa-miR-3681-3p, hsa-miR-372-5p, hsa-miR-548e-5p, hsa-miR-6880-5p, hsa-miR-320b, hsa-miR-1972, hsa-miR-513b-5p, hsa-miR-4514, hsa-miR-6840-3p, hsa-miR-302f, hsa-miR-125b-2-3p,
hsa-miR-4673, hsa-miR-615-3p, hsa-miR-127-5p, hsa-miR-6516-5p, hsa-miR-340-5p, hsa-miR-6778-5p, hsa-miR-497-5p, hsa-miR-500a-5p, hsa-miR-218-5p, hsa-miR-3613-3p, hsa-miR-3714, hsa-miR-139-3p, hsa-miR-616-5p, hsa-miR-340-3p, hsa-miR-18a-3p, hsa-miR-4645-5p, hsa-miR-221-3p, hsa-miR-4726-5p, hsa-miR-652-3p, hsa-miR-128-3p, hsa-miR-324-3p, hsa-miR-651-3p, hsa-miR-16-5p, hsa-miR-107, hsa-miR-4310,
hsa-miR-6781-5p, hsa-miR-324-5p, hsa-miR-3928-5p, hsa-miR-31-5p, hsa-miR-103a-3p, hsa-miR-100-5p, hsa-miR-3974, hsa-miR-6511a-5p, hsa-miR-629-3p, hsa-miR-4537, hsa-miR-7847-3p, hsa-miR-6086, hsa-miR-125b-5p, hsa-miR-93-5p, hsa-miR-383-3p, hsa-miR-371a-5p, hsa-miR-149-5p, hsa-miR-424-5p, hsa-miR-744-5p, hsa-miR-423-5p, hsa-miR-4769-5p, hsa-miR-4536-5p, hsa-miR-4755-3p, hsa-miR-1292-3p, hsa-miR-6499-3p,
hsa-miR-7157-5p, hsa-miR-1233-5p, hsa-miR-331-3p, hsa-miR-6827-3p, hsa-miR-1910-3p, hsa-miR-6838-5p, hsa-miR-26a-5p, hsa-miR-6508-3p, hsa-miR-6877-5p, hsa-miR-1827, hsa-miR-4654, hsa-miR-17-5p, hsa-miR-23a-3p, hsa-miR-4648, hsa-miR-92a-3p, hsa-miR-1301-3p, hsa-miR-6715b-5p, hsa-miR-5583-3p, hsa-miR-548c-3p, hsa-miR-219b-3p, hsa-miR-4318, hsa-let-7f-5p, hsa-miR-101-3p, hsa-miR-6851-5p, hsa-miR-624-3p,
hsa-miR-4457, hsa-miR-320a-3p, hsa-miR-339-3p, hsa-miR-205-5p, hsa-miR-373-5p, hsa-miR-24-3p, hsa-miR-23b-3p, hsa-miR-134-3p, hsa-miR-15a-5p, hsa-miR-5582-5p, hsa-miR-6870-3p, hsa-miR-6853-5p, hsa-miR-5091, hsa-miR-216a-3p, hsa-miR-216a-5p, hsa-miR-371b-5p, hsa-miR-7977, hsa-miR-195-5p, hsa-miR-4649-3p, hsa-miR-15b-5p, hsa-miR-3123, hsa-miR-194-3p, hsa-miR-6806-3p

microRNA set: angiostatin binding (GO:0043532)
